# TRECADRINE

Organism: Homo sapiens
Source: Probes & Drugs

Targets (4):
- ADRB3 (adrenoceptor beta 3): agonist
- CA2 (carbonic anhydrase 2): inhibitor
- CA1 (carbonic anhydrase 1): inhibitor
- CA4 (carbonic anhydrase 4): inhibitor
